# Stress response: heat

Organism: Caenorhabditis elegans
Source: WormCat

Genes (30):
F44E5.5 hsp-70 hsp-16.11 hsp-1 hsp-4 hsp-16.21 hsp-16.48 sip-1 hsp-16.2 sti-1 hsp-110 hsp-16.20 hsp-90 hsp-75 hsp-12.2 hsp-17 hsp-16.1 hsp-12.1 hsb-1 F11F1.1 hsp-43 hsp-12.6 hsp-16.49 hsp-6 F44E5.4
hsp-16.41 hsp-12.3 hsp-25 Y55F3BR.6 hsf-1
